Organism: Mus musculus (genes given as human orthologs)
Source: Harmonizome dataset MPO Gene-Phenotype Associations
Set type: phenotype
Association: gene-phenotype associations from phenotyping studies of knockout mice
Measurement: association by various assays depending on phenotype

Genes (15):
AGPAT2, CSF1, DMP1, DSPP, FAM20C, ITGA11, NFIC, OSTM1, PAX9, POSTN, RUNX2, SMPD3, SP3, SP6, TCIRG1

Set: abnormal dentin morphology
Link: http://www.informatics.jax.org/searches/Phat.cgi?id=MP:0002818
